Organism: Homo sapiens
Source: MSigDB 2026.2.Hs, Reactome pathways

Members (8):
- ARG1 (arginase 1)
- ASL (argininosuccinate lyase)
- ASS1 (argininosuccinate synthase 1)
- CPS1 (carbamoyl-phosphate synthase 1)
- NAGS (N-acetylglutamate synthase)
- NMRAL1 (NmrA like redox sensor 1)
- OTC (ornithine transcarbamylase)
- SLC25A15 (solute carrier family 25 member 15)

Set: REACTOME_DISEASES_OF_THE_UREA_CYCLE
Diseases of the urea cycle
Exact source: R-HSA-9955698
